regulation of membrane potential
Macaca mulatta, Gene Ontology annotations

Any process that modulates the establishment or extent of a membrane potential, the electric potential existing across any membrane arising from charges in the membrane itself and from the charges present in the media on either side of the membrane.

Identifier: GO:0042391
Parent terms: is a regulation of biological quality
Child terms with annotated genes: action potential (80); regulation of membrane depolarization (29); stabilization of membrane potential (2); negative regulation of membrane potential (4); positive regulation of membrane potential (4); regulation of mitochondrial membrane potential (35); membrane depolarization (45); regulation of resting membrane potential (5); regulation of postsynaptic membrane potential (72); membrane hyperpolarization (5); regulation of membrane repolarization (23); membrane repolarization (21); regulation of cardiac muscle cell membrane potential (4); modulation of excitatory postsynaptic potential (18); modulation of inhibitory postsynaptic potential (1); regulation of action potential (34); regulation of presynaptic membrane potential (6)
Aspect: biological process
Evidence codes: IBA biological aspect of ancestor; IEA electronic annotation

Genes annotated directly (3):
- CAV3 (caveolin 3): involved in, IBA; IEA
- GRIN1 (glutamate ionotropic receptor NMDA type subunit 1): involved in, IEA; IBA
- KCNMA1 (potassium calcium-activated channel subfamily M alpha 1): involved in, IEA; IBA

Genes annotated directly: involved in, IEA (29):
- ABCB5 (ATP binding cassette subfamily B member 5)
- ACTN2 (actinin alpha 2)
- CACNA1C (calcium voltage-gated channel subunit alpha1 C)
- CACNA1G (calcium voltage-gated channel subunit alpha1 G)
- CACNA1H (calcium voltage-gated channel subunit alpha1 H)
- CHRNA1 (cholinergic receptor nicotinic alpha 1 subunit)
- CHRNE (cholinergic receptor nicotinic epsilon subunit)
- DLG1 (discs large MAGUK scaffold protein 1)
- GBA1 (glucosylceramidase beta 1)
- GRM1 (glutamate metabotropic receptor 1)
- HCN1 (hyperpolarization activated cyclic nucleotide gated potassium channel 1)
- HCN2 (hyperpolarization activated cyclic nucleotide gated potassium and sodium channel 2)
- HCN3 (hyperpolarization activated cyclic nucleotide gated potassium channel 3)
- HCN4 (hyperpolarization activated cyclic nucleotide gated potassium channel 4)
- KCNA1 (potassium voltage-gated channel subfamily A member 1)
- KCNA5 (potassium voltage-gated channel subfamily A member 5)
- KCNH2 (potassium voltage-gated channel subfamily H member 2)
- KCNJ13 (potassium inwardly rectifying channel subfamily J member 13)
- KCNK16 (potassium two pore domain channel subfamily K member 16)
- KCNQ1 (potassium voltage-gated channel subfamily Q member 1)
- KIF5B (kinesin family member 5B)
- LRRK2 (leucine rich repeat kinase 2)
- NALCN (sodium leak channel, non-selective)
- NEDD4 (NEDD4 E3 ubiquitin protein ligase)
- NEDD4L (NEDD4 like E3 ubiquitin protein ligase)
- SCN11A (sodium voltage-gated channel alpha subunit 11)
- SCN2A (sodium voltage-gated channel alpha subunit 2)
- SLC39A8 (solute carrier family 39 member 8)
- WWP2 (WW domain containing E3 ubiquitin protein ligase 2)

Genes annotated directly: involved in, IBA (12):
- POPDC1 (popeye domain cAMP effector 1)
- POPDC3 (popeye domain cAMP effector 3)
- KCNH5 (potassium voltage-gated channel subfamily H member 5)
- POPDC2 (popeye domain cAMP effector 2)
- KCNH1 (potassium voltage-gated channel subfamily H member 1)
- CHRNA7 (cholinergic receptor nicotinic alpha 7 subunit)
- KCNH7 (potassium voltage-gated channel subfamily H member 7)
- KCNH3 (potassium voltage-gated channel subfamily H member 3)
- PIEZO2 (piezo type mechanosensitive ion channel component 2)
- PIEZO1 (piezo type mechanosensitive ion channel component 1)
- KCNH8 (potassium voltage-gated channel subfamily H member 8)
- KCNH4 (potassium voltage-gated channel subfamily H member 4)

Further genes annotated to more specific terms (237):
ABCD1, ADRB2, AKAP6, AKAP9, ALB, ANK2, ANO6, APP, ARL6IP5, ASIC3, ASIC5, ATP1A1, ATP1B1, ATP1B2, ATP1B3, ATP2A2, ATP5IF1, BAX, BCL2, BCL2L1, BCO2, BEGAIN, BOK, CACNA1D, CACNA1I,
CACNA2D1, CACNB2, CALM3, CASQ2, CASR, CBLN1, CCN6, CD36, CFTR, CHRM1, CHRNA10, CHRNA2, CHRNA3, CHRNA4, CHRNA5, CHRNA6, CHRNA9, CHRNB1, CHRNB2, CHRNB3, CHRNB4, CHRND, CHRNG, CLCN2, CNTNAP1,
CTNNA3, CUX2, DSC2, DSG2, DSP, F6ZX97, FGF12, FHL1, FMR1, FXYD1, GABRA1, GABRA2, GABRA3, GABRA4, GABRA5, GABRA6, GABRB3, GABRE, GABRG1, GABRG2, GABRG3, GJA5, GLRA1, GLRA2, GLRA3,
GLRA4, GLRB, GLRX, GNA11, GNA14, GNA15, GNB1L, GPD1L, GPER1, GRIA2, GRIA3, GRIA4, GRID1, GRID2, GRIK1, GRIK2, GRIK3, GRIK4, GRIK5, GRIN2A, GRIN2B, GRIN2C, GRIN2D, GRIN3A, GRIN3B,
GRM5, IFI6, INSYN1, INSYN2A, JUP, KCNA10, KCNA2, KCNA3, KCNA4, KCNA6, KCNA7, KCNB1, KCNB2, KCNC1, KCNC2, KCNC3, KCNC4, KCND1, KCND2, KCND3, KCNE3, KCNE4, KCNE5, KCNG1, KCNG2,
KCNG3, KCNG4, KCNH6, KCNIP2, KCNJ11, KCNJ2, KCNJ5, KCNJ8, KCNJ9, KCNK1, KCNK13, KCNK3, KCNK9, KCNMB1, KCNMB2, KCNMB3, KCNMB4, KCNN4, KCNQ3, KCNS1, KCNS2, KCNS3, KCNT1, KCNV1, KCNV2,
KCTD15, KCTD7, KISS1R, LOC719678, MAPK8IP2, MFN1, MLLT11, MPP2, MPV17, MRPS6, MTOR, MUL1, MYH14, MYOC, NALF1, NLGN1, NLGN2, NLGN4X, NOS1, NPAS4, NPPA, NPR2, NPS, NPY2R, P2RX1,
P2RX2, P2RX3, P2RX4, P2RX5, P2RX6, P2RX7, PARK7, PID1, PINK1, PIP5KL1, PKP2, PPA2, PRDX3, PRELID1, PRKN, PTPN3, PYCR1, RANGRF, RELN, RGS7, RGS7BP, RNF122, RNF207, RYR2, SCN10A,
SCN1A, SCN1B, SCN2B, SCN3A, SCN3B, SCN4A, SCN4B, SCN5A, SCN8A, SCN9A, SHANK1, SHANK3, SLC24A4, SLC26A3, SLC4A11, SLC6A4, SLC8B1, SLMAP, SMAD7, SOD1, SRC, STOX1, STX1A, STX1B, TMEM108,
TMEM25, TREM2, TRPC4, TRPM4, TUSC2, UCP2, UNC80, VCP, VPS54, WNT7A, YWHAE, ZNF319
